Bacillus thuringiensis BMB171: curated Gene Ontology annotations
Source: UniProt-GOA
Evidence codes: EXP inferred from experiment; IDA direct assay

adenylate cyclase activity (molecular function, GO:0004016)
- cdaS (Diadenylate cyclase CdaS): enables, IDA PMID:26441857

diadenylate cyclase activity (molecular function, GO:0106408)
- cdaS: enables, EXP PMID:26441857
